microRNA set: TRIB2
Species: Homo sapiens
Database: miEAA, NPInter mature

microRNAs (16):
- hsa-miR-4279
- hsa-miR-1286
- hsa-miR-514b-3p
- hsa-miR-29a-3p
- hsa-miR-15a-3p
- hsa-miR-3175
- hsa-miR-634
- hsa-miR-29c-3p
- hsa-miR-3150a-3p
- hsa-miR-3142
- hsa-miR-106b-3p
- hsa-miR-514a-3p
- hsa-miR-29b-2-5p
- hsa-miR-330-3p
- hsa-miR-1248
- hsa-miR-3148
